Organism: Sus scrofa
Source: Gene Ontology annotations
Aspect: biological process
Evidence codes: IEA electronic annotation

Genes annotated directly (1):
- LYST (lysosomal trafficking regulator): involved in, IEA

Further genes annotated to more specific terms (99):
A0A0A0MY58, A0A286ZIM1, A0A286ZJL9, A0A286ZJZ7, A0A286ZLI7, A0A286ZSX6, A0A287A642, A0A287AP28, A0A287B6K9, A0A287BA94, A0A287BAB3, A0A287BLF6, A0A287BRE1, A0A5G2QXT5, A0A8W4F6L3, A0A8W4F7N5, A0A8W4F807, A0A8W4F8U6, A0A8W4FA34, A0A8W4FC15, A0A8W4FC67, A0A8W4FDG3, A0A8W4FEK6, A0A8W4FEL9, A0A8W4FGI9,
A0A8W4FGK7, A0A8W4FHQ3, A0A8W4FI53, A0A8W4FJA1, A0A8W4FMG3, A0A8W4FMI6, A0A8W4FQ38, AIRE, BATF, C1QA, C1QC, C1S, C3, C5, CD19, CD2, CD226, CD40, CD46, CD70, CD81, CD8A, CEBPG, CORO1A, CSF2RB,
CTSC, CTSH, EMP2, EXOSC3, EXOSC6, F1S342, FCER1A, FCGR1A, FCGR3A, FCRLB, GZMB, HSPD1, IGHM, IGLL1, IL2RB, IL9R, JAG1, K7GLM8, KIF5B, KLRD1, KLRK1, LOC100125542, LOC100519314, LOC100521998, LOC100523789,
LOC100736569, LOC106507518, LOC106508817, LOC110260307, MSH2, MYO1G, NFKBIZ, P01846, PCYT1A, PIK3CB, PIK3R1, PLEKHM2, PRF1, PVR, RNF8, SANBR, STX11, STXBP2, TYROBP, ULBP1, VAMP7, VAMP8, VAV1, ZP3

GO term: lymphocyte mediated immunity
Any process involved in the carrying out of an immune response by a lymphocyte.
Identifier: GO:0002449
Parent terms: is a leukocyte mediated immunity
Child terms with annotated genes: natural killer cell mediated immunity (25); T cell mediated immunity (19); B cell mediated immunity (58)
